# DECAMETHONIUM

Organism: Homo sapiens
Source: Probes & Drugs

Targets (17):
- CHRM1 (cholinergic receptor muscarinic 1): biochemical pActivity 4.92
- LMNA (lamin A/C): biochemical pActivity 5.1
- CHRNG (cholinergic receptor nicotinic gamma subunit): partial agonist; drug target
- HSD17B10 (hydroxysteroid 17-beta dehydrogenase 10): biochemical pActivity 4.5
- CHRM2 (cholinergic receptor muscarinic 2): biochemical pActivity 7.6
- CHRNB2 (cholinergic receptor nicotinic beta 2 subunit): biochemical pActivity 5.24
- CHRNB1 (cholinergic receptor nicotinic beta 1 subunit): partial agonist; drug target
- KDM4E (lysine demethylase 4E): biochemical pActivity 4.45
- NFKB1 (nuclear factor kappa B subunit 1): biochemical pActivity 6.2
- CHRND (cholinergic receptor nicotinic delta subunit): partial agonist; drug target
- CHRNA4 (cholinergic receptor nicotinic alpha 4 subunit): biochemical pActivity 6.02
- CHRNE (cholinergic receptor nicotinic epsilon subunit): partial agonist; drug target
- APEX1 (apurinic/apyrimidinic endodeoxyribonuclease 1): biochemical pActivity 4.35
- ACHE (acetylcholinesterase (Yt blood group)): inhibitor; biochemical pActivity 5.23
- HRH3 (histamine receptor H3): biochemical pActivity 6.09
- CHRNA1 (cholinergic receptor nicotinic alpha 1 subunit): modulator
- CHRNA2 (cholinergic receptor nicotinic alpha 2 subunit): partial agonist
